GO term: site of DNA damage
Species: Bos taurus
Database: Gene Ontology annotations
Description: A region of a chromosome at which DNA damage has occurred. DNA damage signaling and repair proteins accumulate at the lesion to respond to the damage and repair the DNA to form a continuous DNA helix.
Identifier: GO:0090734
Parent terms: is a cellular anatomical structure; part of chromosome
Child terms with annotated genes: site of double-strand break (70)
Aspect: cellular component
Evidence codes: IBA biological aspect of ancestor; IEA electronic annotation; ISS sequence or structural similarity

Genes annotated directly (10):
- DDB2 (damage specific DNA binding protein 2): is active in, ISS; IEA
- UVSSA (UV stimulated scaffold protein A): is active in, ISS
- PARP1 (poly(ADP-ribose) polymerase 1): located in, ISS
- ADPRS (ADP-ribosylserine hydrolase): located in, IEA; ISS
- MMS22L (MMS22 like, DNA repair protein): is active in, ISS
- AUNIP (aurora kinase A and ninein interacting protein): is active in, IBA | located in, ISS
- HPF1 (histone PARylation factor 1): located in, ISS
- ERCC8 (ERCC excision repair 8, CSA ubiquitin ligase complex subunit): is active in, ISS
- OARD1 (O-acyl-ADP-ribose deacylase 1): is active in, IBA | located in, ISS; IEA
- APLF (aprataxin and PNKP like factor): located in, ISS

Genes annotated directly: is active in, IEA (9):
MAD2L2 SPINDOC XPC ATR SIRT6 POLQ MACROH2A1 HELQ REV3L

Genes annotated directly: located in, IEA (14):
- AFF1 (ALF transcription elongation factor 1)
- CHD4 (chromodomain helicase DNA binding protein 4)
- ERCC6 (ERCC excision repair 6, chromatin remodeling factor)
- EXD2 (exonuclease 3'-5' domain containing 2)
- F6R8Z4
- HROB (homologous recombination factor with OB-fold)
- NKX3-1 (NK3 homeobox 1)
- PARP2 (poly(ADP-ribose) polymerase 2)
- PARP9 (poly(ADP-ribose) polymerase family member 9)
- REV1 (REV1 DNA directed polymerase)
- RFWD3 (ring finger and WD repeat domain 3)
- UBQLN4 (ubiquilin 4)
- XRCC5 (X-ray repair cross complementing 5)
- ZMYND8 (zinc finger MYND-type containing 8)

Further genes annotated to more specific terms (65):
A0A3Q1MFW6, A0A3Q1MGF7, ACTR2, ACTR3, ARPC1A, ARPC2, ARPC3, ARPC4, ARPC5, ASF1A, ATF2, BRCA2, CGAS, CHD1L, CNTD1, CYREN, DDB1, DMC1, DYNLL1, HELB, HELLS, HTATSF1, INIP, INTS3, KAT5,
LOC112445002, LOC524768, MBTD1, MDC1, NBN, PAXX, PHF1, PNKP, POLH, PRPF19, RAD17, RAD18, RAD50, RAD51, RAD54L, RHNO1, RIF1, RNF138, RNF168, RNF169, RNF8, SAMHD1, SHLD1, SIRT7, SLF1,
SLF2, SMARCA5, SMARCAD1, SMARCAL1, STK38, TIMELESS, TONSL, TP53BP1, UFL1, UIMC1, VCP, WAS, WDR70, WRAP53, ZGRF1
